Organism: Drosophila melanogaster
Source: Gene Ontology annotations
Aspect: molecular function
Evidence codes: IBA biological aspect of ancestor; IEA electronic annotation; TAS traceable author statement

Genes annotated directly (2):
- AspRS (Aspartyl-tRNA synthetase): enables, TAS PMID:26761199; IEA; IBA
- AspRS-m (Aspartyl-tRNA synthetase, mitochondrial): enables, TAS PMID:26761199; IEA; IBA

GO term: aspartate-tRNA ligase activity
Catalysis of the reaction: ATP + L-aspartate + tRNA(Asp) = AMP + diphosphate + L-aspartyl-tRNA(Asp).
Identifier: GO:0004815
Synonyms: aspartyl-tRNA synthetase activity
Parent terms: is a aminoacyl-tRNA ligase activity
